# common variable immunodeficiency 6

Organism: Xenopus laevis
Source: Alliance of Genome Resources disease annotations
Evidence codes: IEA electronic annotation

A common variable immunodeficiency that has material basis in homozygous mutation in the CD81 gene on chromosome 11p.

Associated genes (2):
- cd81.L (CD81 protein L homeolog): implicated via orthology, IEA based on CD81 (Hsa)
- cd81.S (CD81 protein S homeolog): implicated via orthology, IEA based on CD81 (Hsa)

Identifier: DOID:0081149
Synonyms: ANTIBODY DEFICIENCY DUE TO CD81 DEFECT; CD81-RELATED CONDITION; CVID6
Parent terms: is a autosomal recessive disease; is a common variable immunodeficiency
